# Emc4

Organism: Mus musculus
Source: miEAA, NPInter mature

microRNAs (5):
mmu-miR-501-3p mmu-miR-429-3p mmu-miR-200b-3p mmu-miR-500-3p mmu-miR-200c-3p
